Organism: Homo sapiens
Source: KEA3, STRING.bind library
Content: physical partners from STRING

Interacting proteins (13):
- CDC42 (cell division cycle 42)
- GNAZ (G protein subunit alpha z)
- PDPK1 (3-phosphoinositide dependent protein kinase 1)
- PRKCA (protein kinase C alpha)
- PRKCB (protein kinase C beta)
- PRKCG (protein kinase C gamma)
- RAC1 (Rac family small GTPase 1)
- RAC2 (Rac family small GTPase 2)
- RAC3 (Rac family small GTPase 3)
- RHOA (ras homolog family member A)
- RHOB (ras homolog family member B)
- RHOC (ras homolog family member C)
- TAB1 (TGF-beta activated kinase 1 (MAP3K7) binding protein 1)

Kinase: PRKCH (protein kinase C eta)
